Transcription factor: MBD3L2 (methyl-CpG binding domain protein 3 like 2)
Species: Homo sapiens
Database: TFLink, small- and large-scale evidence

Targets (2):
- FANK1 (fibronectin type III and ankyrin repeat domains 1)
- NOL7 (nucleolar protein 7)
